fermentation
Homo sapiens, Harmonizome dataset GeneRIF Biological Term Annotations

The anaerobic enzymatic conversion of organic compounds, especially carbohydrates, to other compounds, especially to ethyl alcohol, yielding energy in the form of adenosine triphosphate (ATP). (Gene Ontology, GO_0006113)

Set type: biological term
Association: gene-biological term associations from literature-supported statements describing functions of genes
Measurement: association by literature curation

Genes (9):
SULT2B1 GSTP1 SLC16A1 PDGFRB CSTA CSTB PPARG VEGFA SLC5A8
